# MSANTD1 (Myb/SANT DNA binding domain containing 1)

Organism: Homo sapiens
Source: ChEA3, ARCHS4 co-expression library
Content: the 300 genes whose expression follows the factor's most closely across public RNA-seq samples

Co-expressed genes (300):
HTT GRK4 IL10RB TMEM239 SRGAP3 CRPPA AASDHPPT ZNF814 RGS12 FCSK DBNDD1 SLC1A6 ERCC5 PMS1 SVIP MFN1 ARHGAP42P4 PROSER3 MTHFD2P1 NUDT6 SHQ1 SWSAP1 CRLF2 MRAS DECR2
ZNF543 FBXL18 ZYG11B WTIP RPS6KA5 CAPNS1 HAUS8 PEX26 MYLK3 CDCP1 SNX29P2 XYLB ELF5 ZNF969P NYAP2 CCN5 CA13 DRAXIN CNOT4 PSTK ACOT9 RAET1E HLA-V TAF8 TUT4
ZFP37 PCBD2 MTMR1 COLEC12 KATNAL2 SLC35A3 RILPL1 CTH MLKL CRX VPS26C MIMS1 ZC3H12D LTBR LGI1 TAF13 PRELID2 FAM110C KDELR1 GPT2 ZNF788P KDM4B RPGRIP1L SNX22 ZNF713
RDH5 ZNF71 ZNF283 SMAD2 FAXC SLC43A2 PLA2G4C FHIT MYO15A ATF6B ARL16 TERF2 GPR137C DDX27 IMMP1L NDUFV3 IDH3A SECISBP2 U2AF1L4 SLC35E3 GABPB2 NMTRS-TGA3-1 IGHD1-1 IGHD1-14 IGHD1-20
IGHD1-26 IGHD1-7 IGHD1OR15-1A IGHD1OR15-1B IGHD2-21 IGHD4-11 IGHD4-17 IGHD4-23 IGHD4-4 IGHD4OR15-4A IGHD4OR15-4B IGHD5-12 IGHD5-18 IGHD5-24 IGHD5-5 IGHD5OR15-5A IGHD5OR15-5B IGHD6-13 IGHD6-19 IGHD6-25 IGHD6-6 IGHD7-27 IGHVIII-22-2 TRBD1 TRDD1
TRDD2 TRDD3 TRIM60P10Y ZBTB25 ELOCP4 IGHD3OR15-3A IGHD3OR15-3B KRTAP5-14P TSPY21P ELOCP13 YWHAEP2 L3MBTL4 TSPY16P MTND3P3 IGHD2OR15-2A IGHD2OR15-2B GTSE1 DBR1 NQO2 ELOCP9 CDY8P DISP2 TXNL4B CASP6 MTND3P20
KCNC2 AVL9 TTLL3 NME6 IGKV2D-36 HEATR5B ELOCP10 ELOCP34 DOCK10 IFT20 GMPPB LILRA2 NOP14 CRIPTOP1 PSMD12 SLA2 DNAJC18 USP9YP24 BRK1P2 FOXRED2 CNKSR3 IGHVII-67-1 LRRC1 UBE2V1P7 SYMPK
ELOCP17 TIMM17B AK1 RBMY2UP ZDHHC17 NUP35 ITGAE CCDC90B TBCB VPS53 PIGG CASP8 VGLL4 DOCK7 SKP2 ABHD17AP7 SMIM14 GNB5 TTLL7 XRN1 ELOCP11 ELOCP16 KIAA0408 ACSS2 NSD1
ZNF280D OR2H4P KRT8P4 IGHV1OR16-2 CLK4 CCDC144BP LRG1 ARPC1B LINC00431 TM2D3 HNRNPA3P14 CD320 RPS21P8 IGHVII-49-1 NSRP1 RPAP2 TNFRSF9 IGLV3-31 BTG4P1 CCDC47 TMEM130 HRH1 KTN1 BLCAP SLC35B1
PML AP1M1 IGKV2D-38 TTYH1 ACSS1 SLC6A5 CLN5 DNAJA3 CA5A TMED4 IGHVIII-5-1 NUP88 NT5DC3 U2AF2 TCF23 FAM221A ZBTB8B GANAB SEC23IP FAM197Y2 HDGF SZRD1 ZNF793 TOMM22P4 ZNF556
RAD23B USP9YP29 APH1A ACBD7 HCAR1 UPF1 BLTP2 FABP5P14 CICP10 C4BPB ATXN7L3 TSLIG3C OR7D2 HNRNPL NPFFR1 KIR3DX1 MORN3 TMEM266 IGLV3-2 EIF4G1 HDLBP IZUMO2 RAB35 ISY1-RAB43 NOP9
FAM168B XKR9 USP5 SMG5 ZNF532 PKD1L2 EIF4H PRPF19 SEC61A1 HNRNPK PPP5D1P TRAF7 LRRC59 WDR1 NFE2L1 ELAPOR1 HNRNPUL1 KDM5C TRIM73 GNB1 BAG6 NACC1 HMGN1P34 MOGS ZNF774
